Organism: Homo sapiens
Source: Blood transcription modules (Li and others, 2014)

Genes (12):
MRGPRF, PLN, PGM5, LOC728264, DES /// FAM48A, MYH11, COL1A1, MYOCD, CNN1, DES, ACTG2, LMOD1

Module: muscle contraction, SRF targets (M195)
